abnormal reinstatement of an extinguished operant behavior for a cocaine reinforcer
Rattus norvegicus, Rat Genome Database, Mammalian Phenotype annotations

any anomaly in the restoration of extinguished cocaine seeking behavior

Identifier: MP:0020908
Parent terms: is a abnormal cocaine self-administration

Genes whose perturbation gives this phenotype (1):
- Chrna5 (cholinergic receptor nicotinic alpha 5 subunit): PMID:32841724
